hypoxia-inducible factor-1alpha signaling pathway
Canis lupus familiaris, Gene Ontology annotations

The series of molecular signals mediated by hypoxia-inducible factor (HIF1) in response to lowered oxygen levels (hypoxia). Under hypoxic conditions, the oxygen-sensitive alpha-subunit of hypoxia-inducible factor (HIF)-1 dimerizes with a HIF1-beta subunit (also called ARNT or aryl-hydrocarbon-receptor nuclear translocator), translocates to the nucleus and activates transcription of genes whose products participate in responding to hypoxia.

Identifier: GO:0097411
Synonyms: HIF1alpha pathway; hypoxia-inducible factor signaling; hypoxia-inducible factor-1alpha signalling pathway
Parent terms: is a intracellular signal transduction; part of cellular response to hypoxia
Aspect: biological process
Evidence codes: IEA electronic annotation

Genes annotated directly (2):
- PDK3 (pyruvate dehydrogenase kinase 3): involved in, IEA
- PDK1 (pyruvate dehydrogenase kinase 1): involved in, IEA
